Disease: Infectious Ectromelia
Species: Homo sapiens
Database: Rat Genome Database disease ontology annotations
Description: A viral infection of mice, causing edema and necrosis followed by limb loss.
Identifier: DOID:9002137
Synonyms: Mouse Pox; Mousepox
Parent terms: is a milker's nodule; is a Rodent Diseases
Evidence codes: EXP inferred from experiment; ISO sequence orthology

Genes annotated directly (4):
- TNFSF8 (TNF superfamily member 8): EXP from CTD PMID:12235215
- TNFRSF8 (TNF receptor superfamily member 8): EXP from CTD PMID:12235215
- KLRK1 (killer cell lectin like receptor K1): susceptibility, ISO PMID:18266471
- MAPK8 (mitogen-activated protein kinase 8): exacerbates, ISO PMID:24673683
